TLX3 (T cell leukemia homeobox 3)
Homo sapiens, ChEA3 tissue library, hematopoietic

Content: genes co-expressed with the factor in samples of this tissue

Co-expressed genes (300):
AC068831.17, MTND4P6, RP1-228P16.1, LDLRAP1, CDC25C, TERF1P2, PAX9, PHB1P2, ZNF805, CDC42P2, RP11-472I20.6, OR1L4, AC007041.2, RPL9P32, OMP, STX12, ESPN, XXBAC-BPG248L24.12, GCSHP5, SETSIP, RILP, RAB3IL1, KLHDC8A, TUBB2A, AC125232.1,
OPA1, CBLL1, KLF1, NAT1, SLC6A18, SLC6A8, ZNF792, GOT2P2, ERFE, GDF15, GLULP4, SLC6A9, AC234582.1, SLC7A5, ANKRD9, MTND5P13, MRGPRE, PIK3R2, KIF26A, CALHM2, FHDC1, LMNTD2, PCDH1, PHOSPHO1, CTC-756D1.1,
CHST2, MTCYBP22, OSBP2, DMTN, RAB6B, POP7, MGAT3, TRIM29, IRF6, RDH13, STK11, RAP1GAP, HES6, RPL23AP1, RP11-112N23.1, NATD1, TRIM53BP, PKP1, ARHGAP23, ACHE, TMEM63B, MRPS17, SERPINA13P, BBC3, C1orf116,
RPL32P9, ITGB4, LAMB3, LAMC2, KRT5, KRT6A, KRT14, HMGN2P6, RP11-730A19.9, KRT7, KRT6B, KRT17, MED25, SLC8A2, TNS1, GJB3, S100A14, NCS1, SAA1, SH2D5, PTHLH, POTEE, SFN, LCE3D, ANXA8,
SERPINB5, MAPK6, CETN2, RP11-140C5.3, KRT19, RP4-641G12.4, A4GALT, FGFBP1, SAA2-SAA4, NUFIP1, CPSF1P1, TNS4, SLC2A1, RPL21P66, NLRP3P1, ADGRF4, S100A2, YPEL4, HSPE1P6, CKMT1A, MRGPRG, SERPINH1P1, ANKRD50, TEX2, EPS8L3,
PAQR9, SERPINB3, COL17A1, MEST, ITGB6, CCDC71L, TRIM10, KLHDC8B, UBXN6, CKMT1B, LAMA3, BCL2L12, CLDN1, WI2-2373I1.1, YBX2, SLC22A23, GYPC, AKT1S1, IFT52, NECTIN1, JAZF1, RP11-76H14.2, RPL21P112, HOOK1, BSG,
RP11-460I13.6, SLC4A1, TTLL11, EGFR, SLC25A39, WBP1LP2, TSPAN17, HDGF, CBLC, C1QL1, DSP, SLC1A5, FAT2, PLEK2, TNXB, AC092651.1, EIF2AK1, S100A7, RP11-537H15.4, RP11-372E1.7, EPB42, TMEM240, SPRR1B, PERP, RSPO4,
PHF23, TMBIM1, RP11-1166P10.6, SNAI2, AC019084.7, ZNF229, NUP37, HBM, CAPN5, SPTB, ARMCX7P, APIP, TGFBR3L, RP11-1021N1.1, IL1A, TFAP2A, FAM117A, EFNA3, RAB25, CNOT12, ALDH1A3, UTP23, RPS17P5, TOP1, PPP2R5B,
RP11-244F12.1, SLC30A1, MKKS, MKNK2, MET, HMGB1P16, AQP1, RP11-1099M24.8, MAFA, KLF5, MICAL2, VN1R42P, ZFPM1, CPOX, RANBP10, TMEM247, RP11-196I18.3, PTMS, EPHA2, AP2A1, CDKN2A, EPOR, TPX2, SACK1H, BCL2L1,
PABPC4, HK1, OTUD3, EMSY, SDC4, MAP2K2, PTPRF, NUDT4B, NUDT4P2, BNC1, PITPNM3, CH507-42P11.2, SLC23A1, AC234582.2, KLK14, TDH, MICD, RNASE6, TACSTD2, TLCD4, DDI2, TUBA1C, GUK1, KRT6C, ANK1,
FHOD3, GJB5, CDC34, CCDC112, SUPT7L, GMPR, CNOT8, SAE1, FLYWCH1P1, GRB7, ZNF491, ZBTB43, GLRX5, RP3-465N24.5, NKX2-8, RPSAP76, COL4A6, CRIPT, TRBV20OR9-2, PERM1, ADRM1, PIGQ, PPDPF, OR1E1, SEMA3F,
NUDT4, RUMY2, OR6C2, SOX15, HBD, LGALS3, TMEM115, RPS26P49, TENT5B, OARD1, PSMA4, RP11-483E23.5, RPL37P21, TOMM20P3, GARIN3P1, CCDC137, MREGP1, CTC-394G3.1, FDXR, TRAV7, NMNAT1P2, WNK1, CARM1, WFDC6, CDS1
